Gene set: srsf6
Species: Homo sapiens
Database: Harmonizome dataset GeneRIF Biological Term Annotations
Description: serine/arginine-rich splicing factor 6. The protein encoded by this gene is involved in mRNA splicing and may play a role in the determination of alternative splicing. The encoded nuclear protein belongs to the splicing factor SR family and has been shown to bind with and modulate another member of the family, SFRS12. Alternative splicing results in multiple transcript variants. In addition, two pseudogenes, one on chromosome 17 and the other on the X chromosome, have been found for this gene.[provided by RefSeq, Sep 2010] (NCBI Entrez Gene Database, 6431)
Set type: biological term
Association: gene-biological term associations from literature-supported statements describing functions of genes
Measurement: association by literature curation

Genes (2):
SRSF6, BCL2L11
